# spinocerebellar ataxia 40

Organism: Danio rerio
Source: Alliance of Genome Resources disease annotations
Evidence codes: IEA electronic annotation

An autosomal dominant cerebellar ataxia that is characterized by progressive gait abnormalities, dysarthria, tremor and hyporeflexia, has material basis in mutation in the CCDC88C gene.

Associated genes (1):
- ccdc88c (coiled-coil and HOOK domain protein 88C): implicated via orthology, IEA based on CCDC88C (Hsa)

Identifier: DOID:0050986
Synonyms: SCA40; spinocerebellar ataxia type 40
Parent terms: is a autosomal dominant cerebellar ataxia
